# Protein modification: deacylase

Organism: Caenorhabditis elegans
Source: WormCat

Genes (4):
sir-2.3, sir-2.1, sir-2.4, sir-2.2
